# ACCCUUU

Organism: Mus musculus
Source: miEAA, miRBase Seed family mature

microRNAs (1):
- mmu-miR-5618-5p
